IL18RAP (Homo sapiens): relations recorded in MSigDB transcription factor motif sets

IL18RAP has its expression controlled by ETS2; HMGA1; LEF1; NFE2; POU3F2; RUNX1.